Organism: Homo sapiens
Source: GTRD 20.06 (part 1 of 7)
Method: at least one ChIP-seq meta-cluster of the factor in the promoter, -1000 to +100 bp from the transcription start site

Bound genes (18010):
GMPPA, HSPE1, SELENOM, HTR5A, CDC27, PRPF31, CABLES2, ENSG00000279610, RPUSD1, AL161729.1, RPS28, KDSR, DIS3L, TRIM45, MIR7156, BOLA3-DT, C11orf21, RPS15AP29, UVSSA, GM2A, PRICKLE4, TMEM119, FBXO10, LAT, SMIM19,
ENSG00000280364, ENSG00000275860, ENTPD1, IL7R, MIR4642, DNM2, LINC00885, ELOVL2, HIF1A, NKAPD1, CFAP68, CREBBP, LMNTD2, TXNIP, TSPO, MCUB, ENSG00000215838, TARS3, SIKE1, ENSG00000261431, RBM39, EHF, STIM1, MANEA-DT, ENSG00000274949,
ENSG00000260285, MACROD1, CFL1, CLDN14-AS1, MIR3190, ZNF148, CHRNE, MAL2, CLCN2, AC093152.1, DLX1, DYNLL2-DT, FAM86LP, SNHG31, MAF1, CYGB, ALS2CL, GRAMD1B, C19orf44, KCTD10, CDC42EP3, LINC02321, SH3RF1, WDR4, ENSG00000203709,
UIMC1, HSD3B1, PPP2R1A, ATP6V0C, CLMP, B3GLCT, TTC31, MRPL55, KRT37, AP001363.2, PPP6R2, PLP2, BZW1-AS1, PPP3R1, PNLIPRP1, ARMH1, GOLPH3, LOC124902769, LDHBP3, MAML2, AL157414.1, IDH3A, SLC39A4, RPL13AP27, SRA1,
ENSG00000253991, H3C6, ENSG00000242073, CENPA, METTL25B, LARP7, RAD9B, RN7SL45P, ENSG00000267797, ANKRD63, EFR3A, ZMYM6, AL136301.1, ATXN1, UBE2Q2P13, AC015853.1, ENSG00000278861, PDE4DIP, EIF2A, DLX3, LIN7B, LOC100288637, GPX7, MIR595, RFX5,
MIR7155, COQ7, ANXA8L1, MBNL3, S100A4, DOHH, ENSG00000226659, SLC25A3, ENSG00000248925, TRMT13, GPATCH11, STAG3L5P, USPL1, DPY19L4, PEX2, TRAF2, ENSG00000215483, RB1, ENSG00000261208, EVPLL, ENSG00000261496, MOGS, C5orf63, CACNB2, ENSG00000254816,
DLG4, ENSG00000229840, SMPD4BP, ENSG00000246596, KHK, COMMD5P1, MIDEAS-AS1, MGAT2, MIR4458HG, TRD-AS1, TTC8, ENSG00000227438, PARP14, ATMIN, ENSG00000258357, LINC01143, FGFR1OP2, DUX4L34, ENSG00000279005, MIR6793, EDEM1, ENSG00000226856, JKAMP, AC009292.2, ZNF606,
SLC12A5-AS1, MOV10, ZFHX4-AS1, ENSG00000269848, MTBP, LOC105374796, UBE2K, TMEM156, GNA12, TRIM28, VPS26C, INO80E, CYP3A43, PIERCE2, SLC20A1, GPX5, OPN3, MIR1289-1, SLURP1, ZNF283, PCDHB9, IFT22, SLC19A3, PEG10, FZD5,
SLFN11, DNAI1, GPHN, ENSG00000213209, EPC1, DBI, PDLIM4, IFI30, ASH1L, AC027801.4, SHTN1, CA12, ENSG00000254537, WFDC2, NIPAL3, ENSG00000255469, ZNF644, RPL37A, MMP3, DCUN1D5, NLRP3, TMEM178A, BCL2L13, PLPP4, ENSG00000281273,
ATP5F1B, ENSG00000236731, SAP30-DT, LINC01480, ENSG00000168852, SAAL1, FBXO33, SLC9D1, RETREG1, ZNF639, NOL7, POFUT4, PDSS2, RASA4B, TMEM216, WDR44, DNPEP, MNS1, TSPAN9, C12orf42, NUDT5, IFT56, KRCC1, LOC105372710, SNRNP200,
IL5, SRBD1, PRDM15, BRD9, KCNS2, LOC102724323, ZNF311, AC084809.1, HYCC1, TOR1AIP1, NAP1L1, ENSG00000263293, TOMM7, THBS3-AS1, SQLE-DT, PPIE, USP39, NPRL3, TLE2, PTRH2, VCF2, INHA, SREBF2, FRMD4B, ATG7,
NAA60, DNAJA4, MECR, LINC01915, CD109-AS1, LOXL2, MTPAP, ENSG00000230084, TTC12-DT, PNISR, ISL2, ELOA-AS1, LINC01315, PRKD2, HSD3B7, EWSR1, RNF6, RNU7-143P, FANCI, PSTK, ENSG00000259591, AC008083.3, ENSG00000272410, TMEM74, TIAM1-AS1,
RNA5SP55, NDC80, F7, OAZ2, FAM219A, HBZ, EXOC2, CASD1, TAGLN2, ENSG00000249738, AL589765.5, CCDC144CP, ZDHHC8BP, SHKBP1, ZMPSTE24, DPAGT1, LINC01228, ENSG00000223349, SMIM24, ENSG00000259164, ENSG00000256073, Vault-3, SLC2A3, LPP-AS2, COPS6,
MT-RNR1, PROSER1, ENSG00000230630, IGLC4, LINC00293, CNIH1, MIR1245B, ENSG00000257847, ECI2-DT, SLC25A13, RN7SKP192, AL137856.1, GPATCH3, AC068189.1, HAMP, RNU2-17P, XRCC2, MLF1-DT, APPL2, EIF4B, ENSG00000234571, IL2, IK, EPS8L2, JAK2,
EEPD1, SH3BGRL, HK2, AC025154.1, ENSG00000227543, ENSG00000260669, IGLV7-46, JAK1, SLC37A2, GLUD1, ENSG00000269107, ZBTB10, ZNF585A, ENSG00000260479, KCNG3, DYNC2H1, CAMKK1, RNU6-1327P, RPL22P19, STAP2, RNU6ATAC32P, ENSG00000215158, CWF19L2, OR2W1-AS1, ANKRD6,
MAD2L1, AC242426.2, MIR3130-1, CHMP4B, PLEK, DIRAS1, FSTL5, ADSL, COL2A1, AC022113.1, SWT1, PLEKHM1, ENSG00000204860, ENSG00000273189, NUTM2A-AS1, LINC00629, NXPH1, SLC25A35, ACBD7, BCAT2, COMMD7, DOCK10, SLC3A2, PRDM10-DT, ENSG00000259632,
SETDB2, LOC124904242, SNX7, CLYBL, ZNF888, RBAK, UBAC1, NOTCH2, SNHG5, ENSG00000234663, GNAI3, SAT1-DT, ENSG00000250091, BANF1, LHFPL7, AAR2, LRATD2, POLR1A, TMEM171, ZNF358, SYNE4, CTNS, AC107396.1, HGSNAT, ENSG00000252011,
PTP4A1, FAM117B, ENSG00000226233, SLC12A9, ABCA5, TMC4, MSN, KPNA2, RNA5SP240, RPS19BP1, ENSG00000261039, B4GALT3, EFNA4-EFNA3, SMAD9, RPS3AP44, AC142472.1, TEP1, ARRB1, LINC02642, LINC01569, CLECL1P, ETV5, FLNC-AS1, POLE4, ADIPOR2,
MICAL3, DNAAF10, TRAJ55, NUGGC, RAP2A, AC022154.1, FOXF1, ARIH2, REEP1, AL356488.2, AC011363.1, TTC33, RN7SL615P, LARGE1, NRBP2, PCMT1, GRTP1, DHX8, VTA1, HJURP, ZFP36L1, CREBRF, BCKDK, ATP2A2, LINC01825,
TPRG1, UQCC2, ZP3, TUSC1, ENSG00000227398, CHST12, MST1, CFAP53, TMPRSS4, XPNPEP3, EBP, VOPP1, HYLS1, RFPL2, MOB2, SH2D7, LRRC45, ENSG00000280734, RPL37P12, ENSG00000236717, ABCF2, CEP15, SDHC, CAPNS1, H2BC11,
ANKFN1, BCDIN3D, TSHR, PELI3, AC106028.2, HNRNPUL2-BSCL2, ZSWIM9, RN7SL16P, SGTA, MGST2, PPP1R15A, AC245014.1, OR9G2P, RCHY1, AL591845.1, AL138690.1, INCA1, H2BC21, NR2C1, VPREB1, DDX11L10, MT-CYB, ZBTB38, ANAPC1, NLGN1,
AL161896.1, RPL23AP79, NCAPD2, CAMK1, YLPM1, ENSG00000233937, SEMA4D, PIR, ENSG00000237945, AL672277.1, RPLP2P4, SPAG8, JOSD1, AC108751.4, PTGES3L, HCCS-DT, TMT1B, MADD-AS1, TUBGCP3, LAMP5-AS1, NRF1, TMEM92, CIAO2B, PDIA6, AC026202.2,
HADHA, BOLA3, ENSG00000178882, ENSG00000255139, CPT1A, FGFBP2, MATCAP2, UBQLN1, ACTB, GSTO2, CCDC42, GPR146, TMED2, OGT, APH1B, IMPA1, ENSG00000279412, DENND1A, AL512310.9, AC009509.2, ATP1A3, ODAD4, DYNC1LI2, S100A10, ODF2L,
RAP2C-AS1, RAB22A, MRM2, YWHAQP7, ENSG00000230021, DNAJC6, THAP10, CBX6, PPP1R18, TRAV5, TSPAN32, ABTB1, GTF2A1-AS1, SLC60A2-DT, LINC03033, PCBP2, ENSG00000234784, AC073964.1, IL13, AC104463.1, SCAND1, LPAR3, F3, FDPS, SLC25A37,
APEH, MIOS, IL17RB, ELOVL5, MBTPS1, ENSG00000255292, SNORD48, KRT18P35, HBD, C6orf52, LINC01003, ACTR1A, AC074327.1, STK36, ZNF48, ENSG00000267036, ARHGEF28, BASP1-AS1, ZNF507, SNORD55, TRIM65, HOPX, EWSAT1, NUP37, TMEM177,
AC005757.1, ZNF44, RNU6-494P, AL162258.2, LOC124903670, ZNF3, LRRTM1, ENSG00000262304, AC092068.1, H4C13, NUDT1, DRC9, AC080129.1, SNX30, ALDH3B2, ENSG00000282827, ENSG00000272502, AP003486.1, AP000547.3, NFKBIE, CHFR, CEP295NL, TCL1A, ZBTB12, AL590705.1,
INSL6, NR4A2, FAH, PIP5K1A, FAM32A, AC012150.1, CD276, XPO1, RPS24P12, COQ10B, GLG1, LGI2, AP001599.1, IFT140, ZNF184, KCNMB3, RN7SL464P, IFNGR2, ENSG00000259577, HYOU1, GPM6A, ENSG00000283108, GIMAP1-GIMAP5, ASPM, GLI4,
PI4K2B, ENSG00000256206, LOC401703, HSPA4, MIR1915HG, ENSG00000278896, PDSS1, MSH5, SLC26A11, HSCB, ZFR, TAF5, TIMM50, HINT3, ENSG00000206145, SERPINB1, ENSG00000270504, ZNF530, ATF7-NPFF, LOC124901499, EEIG1, ENSG00000265015, UBE2L3, GMCL1, MRO,
RNF185, MIR5195, AL031710.2, DUS3L, ENSG00000273677, WDR97, ITPKB, ENSG00000227540, ENSG00000276609, NPIPB2, ENSG00000251203, PAX9, SETD3, KRT85, INTS7, BEND6, MRRF, PDXDC1, ENSG00000270775, CRYBG3, PROS1, STT3A, AL021807.1, KRTAP19-7, AL160313.1,
WASHC2C, MROH8, LINC00929, AC114488.3, HMGA2, PPP3CC, C11orf86, MIR323A, OPLAH, TMC5-AS1, ENSG00000256514, POFUT2, JADE3, CR2, ENSG00000255376, PTGER4, TICAM2, MYL12A, JCAD, PDF, ACP1, ADCY6, MRPL17, ZFYVE9, CREB3L3,
LTK, ARHGAP8, DEMA1, DNAJC9-AS1, ANKRD18B, HSBP1, GAS6-DT, TSKU, ZWILCH, RSPO2, ENSG00000278041, SFXN2, NUCKS1, FAM174A-DT, NAA30, LINC00485, AAK1, FAM24B, ENSG00000251171, AP000808.1, RHPN2, DRC1, MTHFD2, AC005609.5, MIR3202-2,
NFE2L1-DT, RNU6-845P, KLHL26, CA11, LINC02643, TMEM138, PRPF39, EPS8L1, NAT1, ENSG00000239465, KLF15, LINC00254, TRIM36, ELOB, MBTPS2, RUSC2, SETD1A, LOC100996660, ST7-OT4, STRADB, PBX2, MTR, PCK2, ENSG00000269014, MORC2,
RNF121, SURF2, RHOBTB1, GNAI1, ZSCAN5A, ZBTB41, MGAT4A, TMEM116, DUSP10, MIR6782, MCPH1-DT, COMMD1, PLVAP, CLDN10, MYOZ3, SYPL1, AL008635.1, SESN3, COQ7-DT, VPS37B, ENSG00000259464, RPS19, DLGAP4, AC090559.2, AGO3,
RING1, ZNF292, HNRNPU, PLAU, TUBB2A, LINC02752, MIR550B1, IDH3B, NIPSNAP1, SYT2, ADAMTS10, AKR1B1, EIF3H, DGKG, PBX1, ENSG00000220157, WWP1, TRAF3IP2-AS1, ISX, ICMT, CDKAL1, RN7SL3, CYCSP23, DNAI7, ENSG00000270876,
OSBPL7, PDIA5, EXOC6B, OR5M1, MED28, SNORD95, AC009495.3, ASB1, ITGB3BP, UVRAG, TIRAP, PNRC2, PLEKHA8, SEC23IP, ENSG00000226570, ASAP2, AC010761.2, ENSG00000232117, HPF1, KATNAL2, AC001226.1, ENSG00000266296, CR1, ZDHHC9, SLC25A16,
LOC105379109, ENSG00000266373, ENSG00000233871, SMG6, SEPTIN1, C9orf85, TOMM34, SREK1IP1, LETMD1, AC008734.2, ZNF286A, SMUG1-AS1, LINC02517, RTKN2, ZNF227, FADD, CCDC186, PKP4, AC243547.2, GOLPH3L, AQR, S100A5, ENSG00000281501, FHIP1A-DT, KCNIP3,
ZNF527, AL117378.2, UNC79, GCAWKR, PPARGC1B, TNFRSF4, DNAAF19, LOC124901355, SP4, NUP153, NIPSNAP2, XRN1, UBQLN4, LSM14B, SSH3, ATP8B3, FARP2, HSD17B1, ENSG00000259788, FCGR1BP, AC104365.3, MCRIP1, GABRA4, MIR5687, RPGR,
MARK4, LOC105375610, RBM25, DSCR9, CEP83-DT, ENSG00000238290, ENSG00000244480, P2RX6, TGS1, ZNF717, TMEM184A, ENSG00000235988, SCN8A, AC011747.2, LOC100420642, AL592071.1, ITPKB-IT1, ENSG00000253379, KRT7-AS, RBMXL1, SPMIP10, APLP1, CEP89, POLR1HASP, ICE2,
AP001160.2, TRAJ16, TSC22D1, YAP1-DT, FMN1, ACAD8, LOC100505942, TXNL1, PLK4, ENSG00000272645, DGLUCY, CLN8, AC114730.1, ENSG00000283411, FEZ2, STRADA, ORMDL1, FAAP24, SORT1, HCG27, LOC122455340, RAB4A, LINC02391, RPS5P5, HCAR3,
KHDRBS1, ID2-AS1, LOC105369908, CWC25, GFRA1, LRP2BP, GPR171, FAM151B, TUT7, ENSG00000244619, PARPBP, CFAP251, LMF1, BRMS1, TPMT, RPS17P6, ETFA, SUPT3H, IGLV1-47, PSMB10, ITGA6, RNF220, ESCO2, MCM3AP-AS1, ENSG00000229582,
TRIM59, ZWINT, ITGA9-AS1, SRRM2-AS1, MIR105-2, UTP3, ENSG00000239985, IL23A, PIANP, GSG1L, RIPOR1, AL355001.2, ENSG00000260657, PTX3, TMEM168, ENSG00000281010, C11orf91, SFMBT2, BDNF, CDC20B, CLASRP, AC055811.3, STAB1, MANSC1, ENSG00000272752,
RAB5IF, ENSG00000226520, AL138762.1, ZNF91, ENSG00000274055, HDHD5, FCER1A, LINC00917, FAM87B, MIR4530, LINC02958, ZNF189, VASH1, ADPGK, MIR5684, TNFAIP8, ENSG00000179342, DTYMK, LTBP3, ENSG00000224183, SYCP2, DCAF13, ENSG00000259750, NTAN1, ENSG00000226386,
TRAF3IP2, WDSUB1, RPL5P16, RPL21P7, LINC00237, RSBN1, C1QTNF6, ENSG00000253852, CYTIP, ENSG00000259461, CELP, TMEM214, ZSCAN25, ATP6AP2, AC124944.1, KXD1, PCOLCE, ENSG00000245768, MYADM, ENSG00000258620, AMACR, AC012313.7, ADAMTS19, CDC26, HERC4,
MLPH, GPR85, SLC25A38, LMLN, ELP5, C12orf43, ENSG00000237439, OSER1-DT, ENSG00000271581, ENSG00000228159, ENSG00000223741, SLC25A23, PPM1B, AOC3, ABI3BP, GNB1, GTF2IP12, LRRC59, ZFAS1, VPS72, GLIS3, UBE2A, NANS, AC009126.1, RASAL2,
EIF3J, STK11, LINC01435, CYP2R1, ALG1L2, LAMC2, TNFSF11, AC108002.1, ITGA2B, MRPL45, OPRL1, SULT6B1, SCAT8, LEF1, BICDL2, RNF144B, CASP8, PRKCE, SEPTIN9, B4GALT7, DGAT2, CEACAM19, MEF2C, ANTKMT, TECPR2,
TMEM230, PGP, ARL4C, LDAF1, SCARNA20, BAMBI, CD83, ATP5MK, CROT, MMS19, HDGFL2, LINC02265, SNCAIP-AS3, OIP5, SCARNA13, ZIC4, SEC61G, CTNNBIP1, FHL2, BRF1, MTDH, AC090617.2, ADAMTSL2, ENSG00000279119, TNFRSF10B-AS1,
FOXN2, ENSG00000251608, ENSG00000260352, ARL15, OR1X5P, SNORD5, PRKCD, HDHD5-AS1, ANKRD17-DT, SLC16A9, RAB5A, TOP6BL, CHCHD10, CRYBG1, AC133552.5, RPS18P1, C17orf114, RIGI, GZF1, ZSWIM8, LINC02347, LOXL1-AS1, C9orf72, B2M, SYNC,
WDR45B, AL590644.1, MYOM1, PFKP, ENSG00000258881, NAT10, ENSG00000220347, LRRK1, OSBPL1A, ENSG00000170919, RORB, MIR3143, ENSG00000277269, KIF22, PROCA1, BCCIP, SFI1, CUL3, PGK1, MYL12B, SNORD3J, CNR1, LOC105374971, HTD2, VDAC1P9,
HOMER1, PLA2G4A, RHPN1-AS1, ETV6, AGXT, IER3, CRADD, LRRC37A11P, RNA5SP152, PAPLN, HMSD, TOR1AIP2, MAFK, CLIP2, ADAT3, ARAP2-AS1, BCR, HYCC2, ENSG00000229107, ENSG00000273674, ENSG00000231906, PDIK1L, GBA1, NKAP, C2orf76,
NUDT16, ENSG00000237525, BET1L, ENSG00000260861, ENSG00000248682, ENSG00000223813, CTNNA2, NAT9, URAHP, LRAT, DTD2, AVPR1B-DT, AL160411.1, FHOD3, OTUB2, LOC389602, IGHV4-34, ENSG00000203307, AC105935.2, CD164, TSNARE1, TCHHL1, LOC100419928, FIRRE, CBX2,
CCNYL1, AC109479.3, PDXK, CHCHD1, ESYT1, VPS29, NAPA, DNMT1, AL669970.2, RHEX, ZNF324, VPS4A, LIMK2, ZNF337-AS1, RN7SL698P, ENSG00000253981, MRTO4, SLC39A7, BIN2, COA7, LINC01229, TMEM63B, RBCK1, FOXC1, OSBPL8,
AF001548.1, ZMAT3, FER1L5, CDC40, NACC1, RGS14, PRAF2, ZDHHC14, DNAH9, BDKRB1, SHANK2, CHERP, SPTBN5, CFAP45, NME1-NME2, MYG1, GSC, TNFRSF10A, ABCA13, AL008718.2, PPM1M, TIMM13, SPTBN4, ENSG00000258539, PRDX5P1,
CXorf38, SNHG21, GOLIM4, MCTS1, ENSG00000233918, AP003064.2, GCDH, MAX, FBLN1, SEC23B, AKAP9, FGFRL1, ENSG00000275801, SHISA5, BRCA2, PRRG2, PANK4, PIGO-AS1, CAMTA2, ATP12A, IGHV1-2, TPP1, ENSG00000227141, RNA5SP488, GDAP1,
RNU6-563P, IGLV6-57, MIR4736, AXIN1, PPARA, CTBP1-DT, NIN, IGHD5-12, AC007314.1, LOC100507053, FSIP2, SLC1A4, TDRKH-AS1, STX3, RNY1, NECTIN1-AS1, NOP10, TSPAN31, LOC100419891, ZNF552, ADD3-AS1, DNAJC2, SLA2, ATP6V0D2, ENSG00000280211,
LOC100130548, AC087277.1, GRM2, ZNF398, PSD2-AS1, SUMF2, LOC286177, LINC01273, ENSG00000261595, NAGLU, SLC45A1, ZNF670, CLTC, BCL6, SMG1P3, MED24, ENSG00000277755, ADORA2B, ENSG00000260156, MZT2B, PRR14, ERLIN2, GSX2, COA6, RPS21,
AC093249.2, TMEM91, DENND2A, GLIPR2, CSNK2B, LINC00347, MALT1, ENSG00000277427, LINC02039, VPS16, ENSG00000259953, SEPTIN4, AC131235.3, HLX, EPN2-AS1, ZNF202, ELF1, EMG1-1, AL513285.1, PRKAR1A, SMIM2-AS1, C11orf96, MIR892A, ENSG00000237499, RPL17,
TAF1C, JHY, HMGB3P22, AIFM1, OGFOD3, ZFAND5, ATP13A2, TBCD, SEPTIN5, H3C9P, HMBS, PRDX2, MOAP1, RP1, DLL3, GATA6-AS1, NCKAP1, AATF, POM121C, ZNF595, EMC2, CRACDL, ENSG00000267905, CD93, ENSG00000246263,
USP6NL-AS1, TRIP11, PRPF8, LINC02248, DCUN1D3, CETN3-AS1, CIB2, ENSG00000249096, DUSP28, RNA5SP46, ARHGEF6, RN7SL646P, LOC105370921, TLE1-DT, IMPA2, ZNF575, PARP8, SCAMP4, ARID3C, MDN1, SLC41A3, DYRK4, AL353708.1, ENSG00000230124, AC002470.1,
CSHL1, ENSG00000203321, UFC1, PRR11, GAREM1, COPS3, TGFBR3L, C10orf105, EXTL1, CTSA, EP400, FBLIM1, DMTF1, ZNF599, AC096920.1, THY1, ENSG00000166693, ENSG00000214433, AC093725.1, ENSG00000257514, LINC00635, GSTZ1, TCFL5, AC003986.2, NACC2,
PNPLA8, KIZ, TMC8, KNSTRN, DNAI4, MIR5702, PITPNA, TATDN1, SEZ6L2, UNKL, IL4R, LDAH, ZFYVE21, ARVCF, BICDL1, HLA-DRB6, SEMA3F, ENSG00000253120, TEFM, TMED5, MIR548H2, ENSG00000237979, RNU6-40P, MUCL1, ENSG00000269403,
USP46-DT, MAPK1, BLOC1S5, OTX1, INTS9, ENSG00000266013, OSBPL3, IL11RA, NRG1, TMEM123, ENSG00000283208, AP3S2, MYL4, RNU6-409P, LOC101928446, HIGD2B, ENSG00000228327, CFAP298, SH2B3, WAS, ENSG00000279491, SLC12A2, IFITM5, ZXDC, LIPC-AS1,
PCMTD2, ENSG00000220412, CEROX1, PRDM2, LINC01336, ENSG00000279067, AP000426.1, LMO7, MLECP1, LINC02471, YES1, ODAD1, EMP2, ENSG00000251461, AL355112.1, EGR2, DNAJA2-DT, AMER3, CEACAM7, FBXL20, NCAPG2, ZNF75D, ENSG00000264187, FKBP2, RHOT1,
NBAS, AC139100.2, ENSG00000278998, AC012157.2, PGRMC2, DORIP1, WDR7, SC5D, ZHX1, ENSG00000235924, RIPK4, NREP, ZNF121, ZBED11, PRICKLE2, ENSG00000167774, MPHOSPH10P1, COX14, MYO3A, MACO1, HNRNPR, HLA-F, CARS1, TTI2, RPL12P3,
SMARCD1, CLCN5, GSK3B-DT, ZKSCAN1, ENSG00000280186, CKAP2L, HECTD2, NFKB2, POGLUT1, TNFRSF19, RNU6-715P, PINK1, ZNF470, PPDPF, YIF1B, POLR3E, FHL3, GTF2E1, DLEC1, BPNT1, RPS20P31, TMED8, ENSG00000270136, AKT1S1, ENSG00000239528,
E2F4, ENSG00000235181, SLX9, ENSG00000278822, ENSG00000250727, CAPN5, ENSG00000180385, ADAM9, DRG2, ALDH4A1, DUSP5, CNIH3, ENSG00000272916, ENSG00000200084, ZNHIT6, AL109741.3, ENSG00000163156, SPMAP2, BMAL2, THEMIS, ISY1-RAB43, RBM14, MRPS7, RREB1, AMD1,
MCOLN1, DROSHA, B3GALT9, HIPK3, ENSG00000247699, CDC42EP1, JMJD7-PLA2G4B, PPP2R2D, ENSG00000276494, CNST, SLCO4C1, SLC35C1, ENSG00000261458, ENSG00000256282, ENSG00000260735, ENSG00000269243, KDM1B, KHSRP, MIR4435-2, SNRNP27, TKFC, ZNF688, CDK5RAP3, ENSG00000281348, MGAT4B,
HPGD, CXCL8, DDX60L, CTH, XPA, GNL1, RNA5SP283, ENSG00000230310, VWA5B2, AC051619.4, ABCC1, MAPK8, 5S_rRNA, PDHX, AL357314.1, ENSG00000274265, CKMT2-AS1, TRIM22, NDUFV2, TACR2, PAPOLG, IGFBP3, PLCH1, DUSP23, MYL11,
SNORA16A, GSAP, ALG1L10P, EDC3, ENSG00000140650, ESPN, ZBTB44, VMP1, PCGF5, PRKRA, DCAF17, PTTG1IP, TNRC6A, KANK2, TAF6L, TRPC4, KCNAB1, THNSL2, TP53I13, LINC00662, SPDYC, FTX, TMEM242, C6orf141, POLR2K,
NELFA, MRPL20-AS1, ENSG00000281182, WDR35, MTA1, RGCC, DDN, AL031280.1, ENSG00000271949, AL662844.4, AFDN, COL12A1, ABCA10, LINC02210, NUCB1, UBE2R2, SF3B1, TM9SF1, HOXA7, TET1, PNRC1-DT, GTF2H1, RNU6-6P, RNU6-925P, ENSG00000279227,
UBXN8, AC009093.2, ALDH7A1, TBX3, AC010768.2, AC084876.1, PDZD11, ENSG00000093100, AL596094.1, POFUT3, TBL2, PEDS1-UBE2V1, RAB31, RTN3, RBPMS, SLC49A4, NAE1, BFAR, FGF17, ANKLE1, ENPP2, CIITA, MSRB1, UBE2E2, TIMM17A,
PXDC1, FAM225A, DZIP3, UBR7, AL133343.1, MCTP2, SOWAHC, HIGD1A, TCOF1, ENSG00000273015, AC005381.1, ENSG00000270024, SERINC5, ACSM1, RNF214, KIAA1191, ENSG00000273734, MPZL3, ATP6V1B1-AS1, TFF3, UBA6, PRR4, FAM199X, C15orf62, UBL7,
NPC1, UNC93B1, C5orf22, HSPA14, P2RY10, ENSG00000239641, PXYLP1, SNORD54, IDO1, N4BP2L2, ZNF493, PCBD1, ENSG00000256861, ZNF605, LOC124900375, PSMC2, NQO1-DT, SIRT4, HSPG2, IGFBP7, IL6-AS1, NINL, PAXIP1-DT, SHE, AC004160.1,
SBNO2, COL14A1, TLNRD1, ENSG00000278778, CCNE1, DYNLL2, CEP164, AC138207.4, ZNF503-AS2, CDC5L, AC011389.2, KRTCAP3, RNVU1-26, PPT2-EGFL8, MIR4292, MANBAL, BORA, JADE2, SLC2A6, HERC1, MAP2K3, ENSG00000280607, DAXX, RNF213, ENSG00000279908,
C1orf141, NAA40, LRRC9, ENSG00000239881, AC063977.6, ENSG00000248846, SV2C, PIWIL4-AS1, CEP68, SNX3, ADAR, GPR135, IGHD3-10, TASOR2, GYPC, RPS2P37, ENSG00000259781, SS18L2, SHLD3, FRA10AC1, CARHSP1-DT, LINC01255, AC026803.2, SLCO5A1, DYRK1A,
DDX23, TPD52, TCEANC2, E2F6, CDK16, EFCAB13, CPEB1-AS1, ENSG00000180610, ENSG00000260650, CCDC146, AL392083.1, CEACAM3, RAD18, RPS27AP11, EIF1, DPY19L3, PTDSS2, ENSG00000272086, ENSG00000268744, LINC02846, CDK13, DOK4, ENSG00000225978, NRSN2, TCF12,
DUSP2, CADM2, FOXP4-AS1, LAIR2, BAG2, ENSG00000241641, AC068234.3, IGHV2-26, MDFI, AC008731.1, LMO7-AS1, EPHA6, PHC3, RWDD3-DT, AC004869.2, ZBED8, MRPS11, ZNF774, GATA6, CPLX2, SLC60A2, STIL, ENSG00000268510, SLC9A4, ENSG00000248278,
DCBLD1, AC245052.1, NIFK-AS1, MAPK14, FBXO7, TMEM80, LINC01748, HOMEZ, DISC1, SLX4, AC002091.1, CRPP1, FAHD2B, AC125613.1, PLXNA4, AL031665.2, AL590302.1, LBHD1, LOC102723834, LOC100422399, RNU6-92P, MIR3180-5, CFAP119, ENSG00000186184, TRAM2-AS1,
ENSG00000256810, TTC39C, TMEM231, CKLF-CMTM1, FOXD2-AS1, DHCR7, AXDND1, ZNF346, GLRX, MAN1B1, TMA7, KIAA1586, STAM2, HNRNPUL2, NFU1, MRPL58, NUDT9, ENSG00000250309, AL161756.1, PDE2A-AS1, ZNF230-DT, AC078846.1, SNORD35B, ENSG00000228626, ORC1,
ZC3H12C, VKORC1, ELF4, TFB2M, AL359232.1, ALKBH4, LINC01844, NEDD1, RASSF10, AC133550.3, ENSG00000204422, ENSG00000253364, TTLL9, AL161757.5, NDUFAF7, COL27A1, RND2, SNORD13, LPGAT1, CISH, RNU7-160P, TMEM30A-DT, LINC02139, AL139412.1, KATNA1,
TEX19, ENSG00000255104, SUCLA2-AS1, SPCS2, MMP24OS, ADGRE5, ENSG00000257198, ENSG00000225806, PRMT7, CMKLR2, AC120024.1, AC116025.2, ENSG00000227775, RNU7-60P, ENSG00000257666, DDX31, SELENON, NDUFAF8, RAB6D, WDR53, LINC00426, ATP6V1G2, NSRP1, CBARP, ENSG00000260910,
INO80B-WBP1, ENSG00000248794, BRPF3, SYS1, AL021578.1, SPMIP4, KPNA5, PDLIM7, SEM1, SMIM32, ZNF442, LOH12CR2, VPS26A, LOC105274304, LINC00668, AC083900.1, PCSK6-AS1, PIGL, AL358933.1, KRABD5, TAOK2, PLOD2, DHPS, FBRS, GTF2E2,
KLKP1, CDK1, MIR6754, NUFIP2, DHX57, CABP4, TPM1, AC073050.1, LPIN3, MAP3K14, ANKRD55-AS1, MBTD1, MRPL30, ARMH4, ANKRD36B, ENSG00000277831, IREB2, SNORA74C-1, REPS1, POP5, UPK3B, TNK2, DDHD2, INAFM1, ERF,
DPEP2, ECHS1, EFCAB11, TP53, ENSG00000279446, CFAP276, LOC124900206, DHDDS, AC138466.1, YEATS2, AL121906.1, SEC22C, NTS, TSLIG2, NEMP1, UBQLN2, MCF2L, NMD3, SNHG26, LEMD2, ENSG00000226510, L3MBTL4, TRAK2, CALM1, AC024267.6,
SAXO3, PRICKLE1, AL354813.1, RPL23P5, CCDC28A, LINC02762, ENSG00000250272, AP001442.1, AL359397.1, IFT70B, AC087623.2, BRIP1, NXT2, MARK1, RBPJ, CDC7, KIF21B, FCHSD1, HAVCR2, CGGBP1, LOC100507336, ENSG00000259675, EID2, REG4, TMEM9B,
LRRC28, ADIG, SMARCD3, FOXN3, IGHV4-30-2, AC009464.1, FRMD3-AS1, ENSG00000204003, AC079313.2, ENSG00000105793, KLLN, PLEKHF2, TMEM150B, ZNF251, PHF20, NFYC, MIR4513, EPHA7, IFNAR1, GCA, AC242842.1, APBA2, DIXDC1, TSPAN14, AP001178.1,
RAB7B, TGFB1I1, AP001412.1, ERAP1, CD28, PARP9, EPPK1, CRY1, ENSG00000261259, SAE1, DEXI, METTL15, HHIP, CASK, ENSG00000224162, SNX27, NUDT19, NDUFS3, SAP30L, PSMD13, TNPO1, PTS, COPS8-DT, MAP4K3, CFAP184-OT1,
SIT1, KHDC1-AS1, IGLVI-68, WDR90, TACC3, ENSG00000196096, ENTREP3, ENSG00000225632, SLC6A20, PAGE4P1, MRPL49, IL15RA, AGL, CADM1, KRT18P53, DMAC2L, JTB, STAM-DT, PABIR1, ENSG00000255641, ZNF25, ROBO2, EMG1, STAT5B, RANGRF,
ACACA, AC022762.2, ENSG00000279775, YTHDF3, CNTNAP2, DOCK3, LINC02285, ENSG00000270761, CNBD2, MYDGF, KRTAP2-4, MR1, ELMO1, ZC3H4, TUBB4B, IFT27, ENSG00000224535, RBM48, CA13, AC128709.1, CPSF4, ATF5, SLC27A5, GNPTAB, ST18,
AIDA, CD37, AP001107.3, ENSG00000231102, AL157955.1, NLRP12, TRIM58, RAPGEF4-AS1, KCNC4-DT, MMP15, PPP5C, CCDC124, EPB41L5, USP31, CLCN3, CCR10, ZSWIM6, NSA2, BNIP1, ENSG00000272104, ACAP2, SMARCE1, PSME1, ENSG00000265798, THSD4,
DOP1A, ENSG00000249960, PRIMA1, ARMC2, PDPN, F11R, TGM2, SOX7-AS1, KIF2A, MPST, ZNF614, ENSG00000277524, DRAP1, MINDY3, ENSG00000280332, AP002856.3, COX16, FASN, GFOD2, NF2, PRPF18, TMEM33, SNX6, FBXW2, MIR4432HG,
VPS8, ENSG00000267002, ENSG00000213999, SIX1, UMODL1, OR2AQ1P, LINC02739, UBXN11, CDYL, OR4K11P, TAOK3, ATOX1, RUMY1, PLEKHM1P1, CARNMT1, AL137802.2, GAPDHS, TTPA, MRPL32, KMT2B, GP9, DDX11-AS1, TEKTIP1, AREL1, MFN1,
DOCK5, RBL1, TAPT1, AC105137.2, USHBP1, LINC00661, ZFAT, IFRD2, AC010196.1, AC012513.1, VDAC2, FBXO32, SLC9A2, ENSG00000226419, C14orf180, GORASP1, SYTL2, AL590714.1, PELI1, MCEMP1, IPO13, HSPA8P15, AL139286.2, CENPP, NDRG4,
FAM89B, CCT3, AKAP12, AL121820.2, AP1S2, LOC124900430, GP1BB, TBX18-AS1, HDGFL3, ISLR2, ZZEF1, RIMKLB, LRRC51, SLC7A11, PRAG1, EIF2B4, ZNF419, ENSG00000231529, PLEKHD1, CACTIN-AS1, PIK3R5-DT, TUBGCP4, RASSF1, WDR27, MED13L,
ENSG00000227486, KLHL12, ENSG00000230731, ENSG00000145391, KCNK3, RPL36A, NAAA, AC108752.1, AC025280.1, CRYZ, NAXE, TEX48, SCUBE2, RAB23, CEP126, SLC36A3, GPR176-DT, STAMBP, LINC01126, LOC100129949, PHF2, SLK, VTRNA1-1, ELMOD2, ENSG00000272617,
ENSG00000253879, SMPD2, AC009159.1, ZNF582, CCNQ, WDR25, ZNF252P-AS1, CREBZF, ENSG00000274316, LINC02392, DYNLT5, RARS2, EXD2, MYPOP, LINC02352, AC211433.2, AF111167.1, CYP4V2, SELENOW, C17orf75, LRGUK, CBX3, IPO9, ATP5PDP3, AC009950.1,
NPL, PRIMPOL, NEXN, AL356055.1, TTC9-DT, ENSG00000269998, PIK3R3, AP001469.3, RAB3IL1, NMT1, NDUFA7, ALKBH5, RRM2B, ENSG00000235361, MMD, UBE2E3, SAMD11, CLK3, SPDEF, CCDC106, MIR326, AGA, AL162713.1, AC116366.1, ENSG00000267751,
MIR4505, IKBKG, POLE2, MAP2K1, MIA3, MCAT, SOWAHA, LINC02569, PLD2, ACADM, ENSG00000258290, EYA1, AC110769.2, ARL8B, ENSG00000226944, LINC02683, AC068987.2, ANPEP, LINC03014, RAG2, SP140L, PITPNB, AC009061.1, C8orf44, MCF2L2P1,
ENO1-AS1, PLAG1, ZNF546, AC087481.3, TMEM14B-DT, ZNF718, SYCE2, MBL2, ESPNL, WT1-AS, GRIFIN, PXMP4, FER, THSD7A, MYOCOS, ADCK2, PSMG3-AS1, THAP9, LOC124909446, LINC01549, ENSG00000225422, ENSG00000274934, RNU6-1, FOXJ2, ENSG00000260371,
POLR2G, IGHEP1, HAX1, HR, PSMB6, ENSG00000233858, NRG4, BCAT1, PLSCR1, UNC5B, PEX14, PARD3B, FMO9P, LINC02901, AC121761.2, NHS, CACFD1, NUP50, ENSG00000232354, LIM2, AMER1, AC132872.2, AFF4, ATP6V0CP3, CHMP4A,
LINC02817, ENSG00000174840, ENSG00000233108, GRHL2-DT, ENSG00000253477, ENSG00000279396, USP54, STOML2, CEBPA, RGS8, PIGX, ENSG00000258384, ADCY6-DT, PLA2G4C, PPP1R37, TWF2, PER2, TNFRSF10C, RNU6-756P, TMEM37, RIDA, CLIC5, ENSG00000275871, CRTC1, ATIC,
IKBKE, NBPF1, NRXN2, C17orf113, HIVEP2, TEC, CDC42BPB, AC092171.2, ENSG00000223746, RSL1D1, ADAMTS3, RRAS2, ENSG00000272192, ITPRIPL1, RANBP6, PTPA, AP005264.4, MAP3K11, ZNF721, AC011462.3, ARHGAP31-AS1, AC008966.2, USP49, ATPAF2, ZNF233,
RSRP1, OLFML3, PTCD3, TROAP, RPS6KA5, JPT1, LINC01483, MAN1A2, BCS1L, SLC2A11, AC004803.1, MAN2C1, CIC, MAPK11, NDE1P2, ENSG00000278953, ENSG00000223653, NAGA, MIR616, IRF3, RAB3GAP2, CIART, LIPH, GLB1, MIR4440,
IGKV2-4, PRDM4, LOC105371062, TNNI1, RNVU1-28, RAB21, RPS26P48, JMJD4, HDAC11-AS1, ENSG00000215589, MFSD6, NDUFB5, CMTM7, ATP6V1E2, HLA-A, RNU6-696P, ENSG00000172014, ZNF518B, NRDE2, YIPF3, NCAPH2, ASPG, ADAMTS7P4, MX1, CHCT1

Factor: RUNX2 (RUNX family transcription factor 2)
